Organism: Homo sapiens
Source: Harmonizome dataset GeneRIF Biological Term Annotations
Set type: biological term
Association: gene-biological term associations from literature-supported statements describing functions of genes
Measurement: association by literature curation

Genes (15):
UBR7 MYO5A RGS22 GNA13 SEPTIN12 CABYR H1-7 PLCZ1 ABCG2 LBR TBC1D21 MORN2 DDHD1 RAB27B MYRIP

Gene set: spermiogenesis
The process whose specific outcome is the progression of a spermatid over time, from its formation to the mature structure. (Gene Ontology, GO_0007286)
